Organism: Mus musculus
Source: Rat Genome Database disease ontology annotations
Evidence codes: IAGP association of genotype and phenotype; ISO sequence orthology

Genes annotated directly (2):
- Xpa: IAGP from MouseDO; ISO from OMIM; ISO from ClinVar PMID:10408173
- Xpc: ISO from ClinVar PMID:12177305

Disease: xeroderma pigmentosum group A
A xeroderma pigmentosum characterized by involvement of the central and peripheral nervous systems in addition to cutaneous lesions that has material basis in caused by homozygous or compound heterozygous mutation in the XPA gene on chromosome 9q22.
Identifier: DOID:0110843
Synonyms: xeroderma pigmentosum 1; xeroderma pigmentosum complementation group A; xeroderma pigmentosum I; XP1; XPA; XPA-RELATED CONDITION
Parent terms: is a xeroderma pigmentosum
